# Adverse Event by CTCAE Category

Organism: Homo sapiens
Source: DisGeNET, curated associations
Class: Finding

Associated genes (11):
- AK2 (adenylate kinase 2): score 0.30; GENOMICS_ENGLAND; 0 papers
- DVL1 (dishevelled segment polarity protein 1): score 0.30; GENOMICS_ENGLAND; 0 papers
- KCNE1 (potassium voltage-gated channel subfamily E regulatory subunit 1): score 0.30; GENOMICS_ENGLAND; 0 papers
- TRAPPC2 (trafficking protein particle complex subunit 2): score 0.30; GENOMICS_ENGLAND; 0 papers
- UGT1A1 (UDP glucuronosyltransferase family 1 member A1): score 0.30; GENOMICS_ENGLAND; 0 papers
- IFT80 (intraflagellar transport 80): score 0.30; GENOMICS_ENGLAND; 0 papers
- PRDM12 (PR/SET domain 12): score 0.30; GENOMICS_ENGLAND; 0 papers
- MFRP (membrane frizzled-related protein): score 0.30; GENOMICS_ENGLAND; 0 papers
- RSPH3 (radial spoke head 3): score 0.30; GENOMICS_ENGLAND; 0 papers
- JAGN1 (jagunal vesicle mediated transporter 1): score 0.30; GENOMICS_ENGLAND; 0 papers
- MFSD2A (MFSD2 lysolipid transporter A, lysophospholipid): score 0.30; GENOMICS_ENGLAND; 0 papers

UMLS: C1879645
